Arthrofibrosis
Homo sapiens, Harmonizome dataset DisGeNET Gene-Disease Associations

disease cluster belonging to disease group other (Genetic Association Database)

Link: https://www.disgenet.org/browser/0/1/0/C1142253
Set type: disease
Association: gene-disease associations curated from genetic association studies
Measurement: genetic association by data aggregation from genome-wide association and other genetic association studies

Genes (16):
CD68 CTNNB1 ACTB TAC1 XYLT1 ACLY BECN1 MT-CO2 BMP2 RLN2 DCN PTGS2 LGALS3 ACTA1 IL1A GDF15
